Organism: Danio rerio
Source: ZFIN single-gene phenotypes, by affected structure or process
Aspect: biological process

Genes whose perturbation gives this phenotype (1):
- lef1 (lymphoid enhancer binding factor 1): (decreased process quality) lef1<u767/u767>; zf106Tg ZDB-PUB-111007-2

Phenotype: regulation of cell proliferation involved in tissue homeostasis
Any process that modulates the frequency, rate or extent of cell proliferation resulting in the maintenance of a steady-state number of cells within a tissue.
Identifier: GO:0060784
Parent terms: is a regulation of cell population proliferation; part of homeostasis of number of cells within a tissue
